# ATPase binding

Organism: Rattus norvegicus
Source: Gene Ontology annotations
Aspect: molecular function
Evidence codes: IBA biological aspect of ancestor; IDA direct assay; IEA electronic annotation; IPI physical interaction; ISO sequence orthology; ISS sequence or structural similarity

Binding to an ATPase, any enzyme that catalyzes the hydrolysis of ATP.

Genes annotated directly (31):
- Arpc2 (actin related protein 2/3 complex, subunit 2): enables, IPI with Pick1 PMID:18297063; IPI with Abcg2 PMID:23403943
- Nos1 (nitric oxide synthase 1): enables, IPI with UniProtKB:P23634 PMID:11591728
- Atp6v0a4 (ATPase H+ transporting V0 subunit a4): enables, IBA; IEA; ISO
- Nsfl1c (NSFL1 cofactor): enables, IPI with Vcp PMID:12146947
- Plk2 (polo-like kinase 2): enables, IPI with Nsf PMID:20802490
- Atxn3 (ataxin 3): enables, ISS; ISO
- Tcirg1 (T-cell immune regulator 1, ATPase H+ transporting V0 subunit A3): enables, IBA
- Atp5if1 (ATP synthase inhibitory factor subunit 1): enables, ISS; IBA; ISO
- Fxyd1 (FXYD domain-containing ion transport regulator 1): enables, IDA PMID:23532852
- Hnrnpk (heterogeneous nuclear ribonucleoprotein K): enables, IPI with Hspa8 PMID:23159318
- Fxyd7 (FXYD domain-containing ion transport regulator 7): enables, IPI with Atp1a1 PMID:12093728; IPI with Atp1a2 PMID:12093728; IPI with Atp1a3 PMID:12093728
- Nploc4 (NPL4 homolog, ubiquitin recognition factor): enables, IPI with UniProtKB:Q01853 PMID:10811609
- Rab6a (RAB6A, member RAS oncogene family): enables, IPI with Nsf PMID:11062069
- Trpc6 (transient receptor potential cation channel, subfamily C, member 6): enables, IPI with Atp1a1 PMID:16025302; IPI with Atp1a3 PMID:16025302
- Actr3 (actin related protein 3): enables, IPI with Abcg2 PMID:23403943
- Rac1 (Rac family small GTPase 1): enables, IPI with Atp7a PMID:20671235
- Drd1 (dopamine receptor D1): enables, IPI with Nsf PMID:20623535; IPI with Atp1a3 PMID:21809413
- Rab3a (RAB3A, member RAS oncogene family): enables, IPI with Nsf PMID:11062069
- Atp6v0a1 (ATPase H+ transporting V0 subunit a1): enables, IBA; ISO
- Grin2a (glutamate ionotropic receptor NMDA type subunit 2A): enables, IPI with Atp2b2 PMID:19406213
- Grpel1 (GrpE-like 1, mitochondrial): enables, IPI with Hspa9 PMID:9694873
- Ufd1 (ubiquitin recognition factor in ER associated degradation 1): enables, IPI with UniProtKB:Q01853 PMID:10811609; IPI with UniProtKB:Q01853 PMID:12847084
- Atox1 (antioxidant 1 copper chaperone): enables, IPI with Atp7a PMID:23349186
- Sdf2l1 (stromal cell-derived factor 2-like 1): enables, IDA PMID:23444373
- Rab4a (RAB4A, member RAS oncogene family): enables, IPI with Nsf PMID:11062069
- Clpp (caseinolytic mitochondrial matrix peptidase proteolytic subunit): enables, IBA
- Adcy10 (adenylate cyclase 10): enables, IPI with Atp6v1b1 PMID:17959750
- Chrna7 (cholinergic receptor nicotinic alpha 7 subunit): enables, IDA PMID:22593058
- Pik3r1 (phosphoinositide-3-kinase regulatory subunit 1): enables, IPI with Atp1a1 PMID:17728397
- Lhcgr (luteinizing hormone/choriogonadotropin receptor): enables, IPI with Atp2a2 PMID:17588601
- Trpc5 (transient receptor potential cation channel, subfamily C, member 5): enables, IPI with Atp1a3 PMID:16025302

Genes annotated directly: enables, ISO (38):
- Snu13 (small nuclear ribonucleoprotein 13)
- Ank2 (ankyrin 2)
- Fxyd4 (FXYD domain-containing ion transport regulator 4)
- Brsk2 (BR serine/threonine kinase 2)
- Lck (LCK proto-oncogene, Src family tyrosine kinase)
- Atp1b2 (ATPase Na+/K+ transporting subunit beta 2)
- Selenos (selenoprotein S)
- Ptpn3 (protein tyrosine phosphatase, non-receptor type 3)
- Trip11 (thyroid hormone receptor interactor 11)
- Snurf (SNRPN upstream open reading frame)
- Pde4d (phosphodiesterase 4D)
- Cav1 (caveolin 1)
- Ezr (ezrin)
- Tmem106b (transmembrane protein 106B)
- Atp1b3 (ATPase Na+/K+ transporting subunit beta 3)
- Aldob (aldolase, fructose-bisphosphate B)
- Snx10 (sorting nexin 10)
- Atp1a1 (ATPase Na+/K+ transporting subunit alpha 1)
- Ubxn1 (UBX domain protein 1)
- Ppp3ca (protein phosphatase 3 catalytic subunit alpha)
- Dbndd2 (dysbindin domain containing 2)
- Nkain1 (Sodium/potassium transporting ATPase interacting 1)
- Pgr (progesterone receptor)
- S100a1 (S100 calcium binding protein A1)
- Ar (androgen receptor)
- Svip (small VCP interacting protein)
- Esr1 (estrogen receptor 1)
- Atp6v1e1 (ATPase H+ transporting V1 subunit E1)
- Trpc1 (transient receptor potential cation channel, subfamily C, member 1)
- Taf9 (TATA-box binding protein associated factor 9)
- Bbc3 (Bcl-2 binding component 3)
- Hrc (histidine rich calcium binding protein)
- Pex19 (peroxisomal biogenesis factor 19)
- Ralb (RAS like proto-oncogene B)
- Derl1 (derlin 1)
- Fbl (fibrillarin rRNA 2'-O-methyltransferase)
- Pex26 (peroxisomal biogenesis factor 26)
- Ruvbl1 (RuvB-like AAA ATPase 1)

Genes annotated directly: enables, IEA; ISO (31):
Ncstn, Nkd2, Abca1, Slc26a9, Psen1, Tmtc4, Pih1d1, Ank1, Atp1b1, Nufip1, Rdx, Usp25, Nr1h2, Nop58, Mettl21a, Dnajb1, Fxyd3, Syvn1, Slc2a13, Snta1, Tor1aip2, Wfs1, Rala, Dnajc10, Vcpkmt,
Ubxn6, Ruvbl2, Atp6v1g3, Atp6v1g1, Tor1aip1, Znhit6

Identifier: GO:0051117
Parent terms: is a enzyme binding
